Organism: Homo sapiens
Source: Harmonizome dataset HMDB Metabolites of Enzymes
Set type: metabolite
Association: protein-metabolite associations by manual literature curation
Measurement: association by literature curation

Genes (26):
PNLIPRP3, MOGAT3, LIPE, CEL, GPAT3, DGAT2, APOC2, MTTP, PNLIP, P4HB, PNPLA3, LIPF, DGAT1, CES1, MGLL, PLIN4, PNPLA2, MOGAT1, PNLIPRP1, PNPLA4, LIPG, PLB1, MOGAT2, PNLIPRP2, LPL,
LIPC

Set: TG(15:0/18:1(9Z)/18:3(9Z,12Z,15Z))[iso6]
Link: http://www.hmdb.ca/metabolites/HMDB11709
